PPARD (peroxisome proliferator activated receptor delta)
Homo sapiens, ChEA3 tissue library, cervix

Content: genes co-expressed with the factor in samples of this tissue

Co-expressed genes (300):
TP63 TMBIM1 SEMA7A MDFI TACSTD2 CLDN7 EMP1 ETS1 P2RY2 LPAR3 SPINT2 ADRB2 TMEM125 LAMB3 KDF1 CDH3 BNC1 SRC C1orf116 BCL2L1 CDC50B ARF6 F3 ADGRF4 IRF6
EFNB1 PTPN1 TMEM171 SOX9 PLXNA2 ZBED2 SLFN13 TGFA SLC2A9 DRAP1 AFAP1L2 RP11-402P6.12 INPP4B TNS4 EFNB2 CBLC BMAL2 FAM3C2P CRYBG1 CLDN1 GALNT3 CGB8 OVOL2 STEAP1B SFN
RAB38 BICD2 DCBLD2 EVA1A SERPINB7 EPCAM EHF COL22A1 LRRC8A S100A14 FKBP1A SH2D5 RSPO4 KCNQ5 PPP1R14C ARL4C FGF5 SERPINB5 CYP24A1 STEAP1 GJB3 APCDD1L INSYN2B SDR42E1 ZNF878
ARB2BP QRFPR CST6 GINS1 GPAT2 RPSAP52 RPS26P4 ASIC2 PAK2 ARHGEF35 ANKRD20A10P BEX1 LAMC2 RPL7AP28 ALCAM ITGA6 GNA15 TNFRSF6B NET1 CTNND1 FLRT3 MBOAT2 COL17A1 CDC42EP5 TSPAN1
BLCAP CNTNAP3P2 LAMA3 TBX18 OCIAD2 GSTP1 VSTM2L HCG4 FGFBP1 RGS20 ATP8B1 ALDH1A3 PTHLH CTSV CAMK2N1 PTBP3 MAJIN DSC3 PHYHIPL GCNT1 MATN3 ELK3 ITGB6 GOLT1A KRTAP2-3
CCND1 GABRA5 CDHR1 CAV1 MYH16 NHLRC1 YWHAZ S100A2 ZNF732 F11R ELAVL2 PALM2AKAP2 GPR87 EDARADD LHX1 C14orf39 IGF2BP2 BNIP3P17 ACTG1P11 ACTG1P2 GJB2 BEX2 NKX2-4 NETO1 FBXL21P
RNF152 CYP2J2 OR2W3 HMGA2 VEGFC CGB7 ARHGAP29 KLF7 CDS1 MRGPRX3 PPP4R4 TRNP1 FLRT2 KRT5 WIF1 XDH BNIP3P4 SORCS3 AJAP1 RP11-478C6.6 PCNPP3 IL36G SOX15 PDLIM1 CAV2
EMB BCRP4 BMS1P13 STK24P1 KRT6A ZNF518B CYGB UAP1 LRATD1 MICAL2 BAIAP2L2 RIPPLY2 LRRC8C INAVA PRNP CAPN1 RP11-83M16.3 EPHB2 CTCFL CDC42 PEA15 WNT9A PTPRZ1 NKX1-2 ADAM19
CPNE4 LHX6 HTR1B MTSS1 MRPL30P1 TFPI2 PXN LNX2 FAM3C GPR68 AC087762.1 PRR18 IGFBPL1 NAA20 CTC-454I21.3 THBS1 ESX1 AD000091.3 MAST4 ANXA8 CAP1 PIP4K2C HMGN2P31 B4GALT5 NTF4
HTR7 AC004556.1 HMGA1P1 RP11-1070B7.2 GPR39 GALNT14 RBM46 PLPPR5 PRKCQ PPIAP9 FKBP5 FERMT1 DUX4L34 TJP2 MYO1B GYG1P3 PTPN12 HSPE1P3 MAP7D1 LAD1 ZNF560 TMCC3 ESRP1 WNT7A GCK
B3GNT5 FAM219A PSMC1P9 AC005336.4 ARSI KRT19P1 GS1-44D20.1 RAP2B FOXD1 NPBWR1 ANXA2 GYG1P1 SERPINB2 CDCA4 FHOD3 TUBAL3 CDH1 LRRC10B ZFP36L1 KLRG2 CORO1C RTKN ACTN1 ANKRD65 PNLIPRP3
C18orf54 OSTF1P1 STK24 LL0XNC01-221F2.2 FST TTLL11 CXorf49 CXorf49B RPL36AP15 SDC4 YWHAB SPINT1 PSPC1P2 NECTIN1 RIPK4 PEAR1 BIK JAG1 HNRNPA1P8 PLEK2 HNRNPUL2 AC008522.1 SLC9A1 FDX1P1 MARK2
